Organism: Homo sapiens
Source: miEAA, GO Annotations indirect mature

microRNAs (114):
hsa-miR-6834-5p, hsa-miR-6879-5p, hsa-miR-27b-3p, hsa-miR-656-3p, hsa-miR-5094, hsa-miR-513b-5p, hsa-miR-642b-5p, hsa-miR-513a-5p, hsa-let-7b-5p, hsa-miR-4441, hsa-miR-6504-3p, hsa-miR-3129-3p, hsa-miR-5580-3p, hsa-miR-543, hsa-miR-328-3p, hsa-miR-548o-3p, hsa-miR-222-3p, hsa-miR-539-5p, hsa-miR-1291, hsa-miR-3126-5p, hsa-miR-1229-3p, hsa-miR-135a-3p, hsa-miR-3146, hsa-miR-10a-3p, hsa-miR-335-3p,
hsa-miR-6735-5p, hsa-miR-3150b-3p, hsa-miR-148b-3p, hsa-miR-488-5p, hsa-miR-4270, hsa-miR-6507-5p, hsa-miR-877-3p, hsa-miR-6875-5p, hsa-miR-6133, hsa-miR-4295, hsa-miR-633, hsa-miR-4704-3p, hsa-miR-27a-3p, hsa-miR-5586-3p, hsa-miR-3120-3p, hsa-miR-16-2-3p, hsa-miR-95-5p, hsa-miR-5692a, hsa-miR-6760-5p, hsa-let-7f-5p, hsa-miR-23b-3p, hsa-miR-4436b-3p, hsa-miR-19b-3p, hsa-miR-130a-3p, hsa-miR-3675-3p,
hsa-miR-7843-5p, hsa-miR-153-5p, hsa-miR-133a-3p, hsa-miR-570-3p, hsa-miR-30d-3p, hsa-miR-30a-3p, hsa-miR-23c, hsa-miR-221-3p, hsa-miR-5583-5p, hsa-miR-759, hsa-miR-4482-3p, hsa-miR-219a-2-3p, hsa-miR-130b-3p, hsa-miR-6130, hsa-miR-130a-5p, hsa-miR-34a-3p, hsa-miR-301a-3p, hsa-miR-4784, hsa-miR-218-5p, hsa-miR-3127-5p, hsa-miR-1208, hsa-miR-1251-5p, hsa-miR-517-5p, hsa-miR-6851-3p, hsa-miR-4703-5p,
hsa-miR-593-5p, hsa-miR-6878-5p, hsa-miR-1247-5p, hsa-miR-3658, hsa-miR-551b-5p, hsa-miR-583, hsa-miR-148a-3p, hsa-miR-138-1-3p, hsa-miR-3143, hsa-miR-129-5p, hsa-miR-548v, hsa-miR-7159-3p, hsa-miR-6129, hsa-miR-152-3p, hsa-miR-1276, hsa-miR-216b-5p, hsa-miR-301b-3p, hsa-miR-23a-3p, hsa-miR-3529-3p, hsa-miR-3666, hsa-miR-4311, hsa-miR-30e-3p, hsa-miR-6127, hsa-miR-6754-5p, hsa-miR-423-5p,
hsa-miR-1323, hsa-miR-211-3p, hsa-miR-4328, hsa-miR-4719, hsa-let-7c-5p, hsa-miR-3942-5p, hsa-miR-5586-5p, hsa-miR-195-3p, hsa-miR-4510, hsa-miR-4632-5p, hsa-miR-187-5p, hsa-miR-6775-3p, hsa-miR-454-3p, hsa-miR-7845-5p

microRNA set: positive regulation of L-glutamate import across plasma membrane (GO:0002038)
